Organism: Homo sapiens
Source: Enrichr library lncHUB lncRNA Co-Expression
Set type: genes whose expression correlates most with the named gene across public RNA-seq samples
Resource: https://amp.pharm.mssm.edu/lnchub/

Genes (100):
FUT8, FCHO1, EPHX4, ZBTB42, ZNF20, DCP1B, HOXD3, DOK5, BCAM, MUC1, NXNL2, ESR1, ZC3H3, CMTM7, RPS10, TMEM238, KCNK15, PRKCI, TBC1D9, MAP1S, MBOAT1, FOLR1, FAM90A1, MUC16, ZNF687,
PNOC, IFT70B, OST4, PARS2, ZMYM3, NPR1, AGBL5, RFX1, SPON1, IRF2BPL, WT1, MED25, PRRT3, LYPD6B, SIX4, MAP10, LYPD6, RNF31, SOX17, F8A2, OVOL2, ALKBH1, ST6GALNAC5, DOK7, CHURC1-FNTB,
NOL4L, ZNF239, MRPL3, RCN2, SOX12, SAMD10, ZNF467, CTXN1, HID1, ALG1L2, SMKR1, GPR39, RBM38, LYPD1, MISP3, LIPT2, HOXD1, HCAR1, MAP1LC3C, RAI2, NR2F6, ZNF771, LPAR3, FBXO21, HOXC4,
QRICH1, ZBTB45, TMEM179B, HOXD4, ZFHX2, ZNF625-ZNF20, ZNF503, IRX5, AGR3, UCP2, PPM1J, APEX1, C2orf15, ZCRB1, KLHL14, CHRAC1, CTU1, C20orf204, ZNF257, GPR27, M1AP, THSD4, ARHGAP39, NACC1, NPFFR1

Gene list: FUT8-AS1
